mmu-miR-323-5p
Mus musculus, Enrichr library TargetScan microRNA 2017

Set type: predicted targets of a microRNA
Resource: http://www.targetscan.org/

Genes (1763):
2900026A02Rik 6430548M08Rik Aagab Aak1 Aars2 Aatk Abat Abcc4 Abhd5 Abl2 Abtb2 Acer3 Acin1 Ackr2 Acp1 Actg1 Actrt1 Acvr2b Adam10 Adam11 Adam15 Adam7 Adam8 Adam9 Adamts14
Adamts9 Adarb1 Adarb2 Adcy1 Adcyap1r1 Adgra1 Adh7 Adipor2 Ado Adprhl1 Adra2b ADSS Aff1 Afg2a Aga Agap1 Agfg2 Ago1 Ahr Aida Ajuba Ak2 Ak5 Akr1d1 Aldh1a3
Aldh7a1 Aldh9a1 Aldob Alg12 Alkbh5 Alpk2 ALPP Alppl2 Amd1 Amfr Amigo1 Amigo3 Amotl2 Anapc15 Anapc16 Angpt2 Ank3 Ankrd33b Ankrd52 Anks1 Ano1 Ano5 Anp32b Antxr1 Ap3s2
Aplp2 Apoa5 Apobec4 Aqp2 Aqp5 Arf1 Arfgef2 Arfip1 Arhgap33 Arhgap4 Arhgef18 Arhgef39 Arid2 Arid5b Arl3 Arl6ip5 Armc10 Armc7 Arnt2 Arpp21 Arrb1 Arsb Asap3 Asb15 Ascc1
Asf1b Ash1l Asxl2 Atat1 Atcay Atf7 Atg13 Atg9a Atg9b Atn1 Atoh8 Atp10b Atp2a2 Atp2b2 Atp2b3 Atp2b4 Atp8a1 Atp8b3 Atpaf1 Atxn7 Atxn7l1 Axin1 B4galnt1 B4galt5 Bace2
Bag1 Bahcc1 Bbc3 Bbip1 Bbof1 Bbs2 Bbs4 Bcap29 Bcas3 Bcat1 Bcl2 Bcl7a Bcl9l Bdh1 Bdkrb2 Bdp1 Bean1 Best2 Bhmt Bloc1s5 Bmi1 Bmp6 Bmpr2 Bnip3l Brd3
Brpf3 Brsk2 Btbd7 Btg1 Bysl C10ORF10 C10ORF88 C10ORF91 C11ORF68 C11ORF70 C11ORF96 C14ORF37 C15ORF38-AP3S2 C15ORF56 C15ORF62 C16ORF45 C16ORF46 C16ORF52 C17ORF47 C17ORF78 C18ORF63 C1ORF226 C1ORF27 C1ql2 C1ql4
C1qtnf7 C1rl C21ORF91 C22ORF24 C22ORF46 C2cd2 C2ORF72 C2ORF88 C3ORF18 C3ORF38 C3ORF58 C5ORF24 C5ORF51 C5ORF63 C6ORF89 C7ORF49 C9ORF152 C9ORF57 C9orf72 Cab39l Cachd1 Cacna1a Cacna1b Cacna1c Cacna1e
Cacna1h Cacnb1 Cacnb4 Cacng2 Cacng4 Cacng7 Cadm3 Cadm4 Cadps Calml4 Camkk2 Camta1 Cap2 Capn6 Casp3 Casq2 Casr Cavin3 Cbl Cbln2 Cbx4 Cbx5 Cbx6 Cbx7 Cc2d2b
Ccdc120 Ccdc127 Ccdc174 Ccdc191 Ccdc25 Ccdc3 Ccdc50 Ccdc6 Ccdc62 Ccdc77 Ccdc91 Ccdc97 Ccnd1 Ccnf Ccny Cd164 Cd200 Cd22 Cd244a Cd247 Cd276 Cd2bp2 Cd44 Cd84 Cd8b1
Cd93 Cd96 Cdc14b Cdc42bpb Cdc42se1 Cdh1 Cdh13 Cdh20 Cdh4 Cdk12 Cdk6 Cdkal1 Cdrt4 Cdv3 Cebpa Cebpb Cebpg Celf2 Celf3 Celsr1 Celsr2 Cep162 Cep20 Cep350 Cep57
Cers1 Cers6 Cfap263 Chd1 Chd3 Chka Chrac1 Chrna10 Chst3 Cisd3 Clasp1 Clcn5 Cldn12 Cldn18 Cldn2 Cldn3 Cldn5 Cldnd1 Clec16a Clec1a Clec7a Clic6 Clip3 Clip4 Clptm1
Clstn1 CLTCL1 Cmtm3 Cmtm4 Cngb1 Cnksr3 Cnot6l Cnr1 Cobl Col5a2 Col6a2 Col8a2 Colgalt1 COMMD3-BMI1 Cops5 Cops6 Coq10b Coro1b Coro2a Coro2b Cox10 Cox11 Cpa4 Cplx1 Cpne8
Cpsf4 Cpsf7 Crebbp Creg2 Cripto Crppa Cryz Cs Csgalnact1 Csgalnact2 Csmd2 Csnk2a2 Csnk2b Csrnp3 Ctbp1 Ctdsp2 Ctns Ctps2 Ctsa Ctsc Ctxn2 Cux1 Cx3cl1 Cxcl10 Cxcl9
CXORF57 Cylc2 Cyp27b1 Cyp2s1 Dact3 Dag1 Dcaf11 Dcaf4 Dcaf5 DCANP1 Dchs1 Dchs2 Dclk1 Dclre1c Dcun1d4 Dcun1d5 Ddah1 Ddb1 Ddx28 Ddx39b Ddx54 Def6 Deptor Desi1 Dgkd
Dgke Dhdds Cit Dhrs7 Dido1 Dip2a Dip2c Disc1 Disp3 Dixdc1 Dlc1 Dlg2 Dlgap2 Dlst Dmtn Dnajb12 Dnajb3 Dnajc18 Dnajc25 Dnajc5 Dnajc6 Dnali1 Dnm1 Dnm1l Dnm3 Dock1
Dock3 Dok4 Dop1a Dpp3 Dpp6 Dpyd Dpysl2 Dpysl5 Drc2 Dsg1a Dusp3 Dusp5 Dvl1 Dynap Dync1li2 DYNLT1 Dzip1 E2f2 Ears2 Ebf4 Ece2 Eci2 Edf1 Eeig1 Efcab14
Efna5 Efnb1 Efr3a Efr3b Egflam Ehd1 Ehf Ei24 Eif1 Elfn1 Elfn2 Elk4 Eln Eloa Elovl2 Elp3 Emcn Emd Emilin1 Emp2 Emsy Enah Eno2 Entpd1 Entrep2
Epb41l4a Epb41l4b Ephb4 Erbin Erc1 Ercc2 Eri1 Ero1b Esr1 Esrp2 Etnk1 Ets2 Etv5 Evi5l Exoc8 Extl2 Eya1 Eya3 Ezh1 F11r F2rl2 Fa2h Fads2 Fam107a Fam107b
Fam110b Fam110d Fam124a Fam131a Fam131b Fam13a Fam13b Fam168b Fam169b Fam193a Fam216b Fam234b Fam32a Fam8a1 Fank1 Far1 Far2 Fat1 Fat2 Fblim1 Fbln1 Fbrs Fbxl18 Fbxl20 Fbxl7
Fbxo30 Fbxo48 Fermt3 Fes Fgd2 Fgd4 Fgd5 Fhl5 Fibin Fkbp5 Fkbp6 Fli1 Fmnl2 Fmnl3 Fmo2 Fmo5 Fosb Foxe3 Foxi1 Foxl1 Foxn3 Foxp4 Fras1 Frem2 FRMD1
Frmd4a Frmpd4 Frs2 Fryl Fscn1 Fstl4 Fuom Furin Fxr2 Fxyd1 Fxyd2 Fxyd3 FXYD6-FXYD2 Fyco1 Fzd1 Fzd4 G2e3 G6pc3 G6pdx Gab1 Gabbr2 Gabrb2 Gabrb3 Galc Galnt10
Galnt4 Ganab Gapdh Gapvd1 Gata6 Gatad2a Gbx2 Gcg Gcsam Gde1 Get1 Gfra3 Gga2 Ghitm Gid4 Gipc1 Gipc3 Gjc1 Glg1 Gli2 Glipr2 Glmn Cycs Gm14569 Gm2a
Gna13 Gna14 Gnai3 Gnal Gnao1 Gnb4 Gne Gngt2 Gnpnat1 Gns Gorasp2 Got2 Gpc3 Gpd1 Gpd1l Gper1 Gpr107 Gpr132 Gpr137c Gpr153 Gpr156 Gpr173 Gprc5c Gprin1 Gpt2
Gpx3 Gramd4 Grap Grb10 Grem2 Gria1 Grik2 Grik3 Grin3a Grk6 Grsf1 Gsg1l GSTT2B Gtf3c5 Gtpbp1 Gucy1a1 Gys1 H2af-ps2 Habp4 Has3 Haus4 Hectd4 Hes2 Heyl Hhat
Hic1 Hif3a Hipk2 Hivep3 Hk2 Hkdc1 HLA-DOA Hmx2 Hnf1a Hnrnpul1 Homer1 Hoxa3 Hoxb9 Hpcal4 Hs6st3 Hsd17b12 Hsf2bp Hspa4 Hspb8 Huwe1 Hycc2 Iba57 Ier2 Ifit2 Ift140
Igf2 Igf2bp1 Iglon5 Ikzf3 Il10rb Il11 Il13ra2 Il17b Il17ra Il20 Il21r Il33 Il36b Il36rn Il6ra Il6st Impdh1 Ina Incenp Inpp4a Inpp5f Insm1 Insr Ipcef1 Ipmk
Ipo9 Ippk Iqschfp Iqsec2 Irag1 Irak2 Irf2bpl Irs1 Isca1 Ism2 Itga11 Itga3 Itga9 Itgb8 Itgbl1 Itih5 Itpk1 Itpr2 Itpripl2 Itsn2 Ivns1abp Iyd Jagn1 Jcad Jph4
Kalrn Kank1 Kansl3 Kat6a Kat7 Katnb1 Kcnab1 Kcnab2 Kcnc1 Kcnc4 Kcnd2 Kcne5 Kcng4 Kcnh1 Elk1 Kcnip3 Kcnip4 Kcnk1 Kcnk12 Kcnk3 Kcnma1 Kcnq4 Kctd17 Kctd5 Kdelr3
Kdm4a Kdm5c KIAA0408 KIAA1522 KIAA1755 Kif16b Kif1a Kif1b Kif1c Kif24 Kif26a Kif3c Klf1 Klf12 Klf3 Klf6 Klhdc10 Klhdc3 Klhdc7a Klhl29 Klhl3 Klhl42 Klk13 Klk15 Klk8
Klkb1 KLLN Kpna3 Kpna6 Kremen1 Kri1 Krit1 Krt1 Krt33b Krt74 Krtap1-5 Krtap3-2 Ksr1 Ksr2 Kti12 Ky Lamc1 Lamc3 Lamp2 Lancl1 Large1 Larp1 Lbh Lcn2 Ldlrad3
Ldlrad4 Ldoc1 Lep Leprotl1 Letm1 Lgals8 Lgalsl Lhfpl6 Lhx4 Lifr Limd2 Lingo4 Lman2l Lmo1 Lmo4 Lmx1b Loxl3 Lpcat1 Lpin2 Lpin3 Lpp Lratd1 Lrch1 Lrp10 Lrp3
Lrpap1 Lrrc18 Lrrc20 Lrrc4 Lrrc46 Lrrc49 Lrrc8b Lrrtm3 Lrrtm4 Lsamp Ltbp2 LTO1 Luc7l2 Lynx1 Lyrm4 Lyrm9 Lysmd3 Lzts3 Macc1 Mafb Mafg Magea5 Bap1 Manea Map2k4
Map3k10 Map3k13 Map3k14 Map3k3 Map4 Map6 Map6d1 Map9 Mapk10 Mapk11 Mapk4 Mapre2 Mapt Marchf3 Marveld1 Masp1 Mast4 Mau2 Mbd5 Mbnl3 Mcat Mccc2 Mcf2l Mcmbp Mcu
Mdga1 Mdga2 Mecp2 Med13 Med19 Med22 Med26 Megf9 Meis3 Meltf Mettl15 Mettl25b Mex3a Mfap2 Mfap4 Mgat3 Mgrn1 Mib1 Mical3 Micu3 Mier3 Mink1 Mkln1 Mllt10 Mllt3
Mllt6 Mmaa Mmd2 Mmp9 Mnat1 Mocs1 Mpig6b Mpp7 Mpped1 Mre11a Mro Mrpl35 Mrpl49 Ms4a14 Msl1 Msln Mstn Msto1 Mtch2 Mtcl3 Mtdh Mtf1 Mthfr Mtmr3 Mtss2
Mvb12b Mvk Mxd4 Mxi1 Mxra7 Mybl1 Mycl Myh10 Myl1 Mylk2 Myo3a Myo5c Myo6 Myo7a Mypn Mysm1 Myt1 Nab1 Naga Nanos2 Napepld Nat8l Nav2 Nav3 Nbeal2
Ncaph Nceh1 Ndfip1 Ndor1 Nedd4 Neil3 Nek4 Nek6 Nek8 Neo1 Neto2 Neurl1b Nexmif Nfasc Nfib Ngfr Nherf4 Nhlh1 Nid1 Nifk Nipal4 Nkain2 Nkd1 Nkiras2 Nkx2-1
Nkx2-3 Nle1 Nlrp3 Nnat Nod1 Arc Nol6 Notch1 Notch2 Nphp4 Nppb Npr3 Nptx1 Nr3c1 Nr4a1 Nr4a3 Nr5a2 Nrcam Nrg2 Nrgn Nrp1 Nrxn1 Nrxn3 Nsd1 Nsd2
Nsd3 Nsmf Ntn1 Ntrk3 Ntsr1 Nuak2 Nucb1 Nudt16 Numbl Nup160 Oaf Oaz2 Obp2a Obp2b Obscn Obsl1 Ogt Ola1 Olfm3 Olfml2a Onecut2 Opa1 Opcml Oprd1 Oprl1
Os9 Osbpl10 Oscp1 Otp Otub2 Otud5 Otulin Pacsin1 Padi1 Pafah1b2 Paip2b Pak2 Pald1 Papss2 Pard6b Parp14 Pate1 Patz1 Pax3 Paxbp1 Pcbd1 Pcdh1 Pcdh11x PCDH11Y Pcdh19
Pcgf2 Pclo Pcmtd2 Pcnp Pcp4 Pcsk7 Pcyox1l Pdcd6ip Pde4a Pde4dip Pdp1 Pdpk1 Pdpr Pdxk Pdzd2 Pdzd7 Pea15a Peak1 Peds1 Pef1 Peg3 Pex14 Pfas Pfkfb3 Pfkfb4
Pgam5 Pgap1 Pgd Phb2 Phc2 Phc3 Phf11 Phf21a Phlda3 Pi4k2b Pid1 Piezo1 Pigr Pigs Pik3r1 Pik3r3 Pim2 Pip5kl1 Pithd1 Pitpnm3 Pknox2 Pla2g15 Plag1 Plagl2 Plcb1
Plcl1 Plekha6 Plekhg2 Plekhm3 Plxna2 Plxna4 Plxnb1 Plxnb2 Plxnb3 Pml Pmm2 Pnkd Pnlip Pnma8a POC1B-GALNT4 Podn Podnl1 Podxl Pogz Pold4 Pole Polh Polr1d Polr2l Polr3f
Pomt1 Ppard Ppfia1 Ppfibp1 Ppie Ppil1 Ppil2 Ppm1e Ppm1l Ppp1r12a Ppp1r16b Ppp2r1a Ppp2r5d Ppp3cb Ppp6r1 Ppp6r3 Prdm1 Prelp Prickle2 Prima1 Prkcb Prkce Prkcg Prkch Prkg2
Prlr Prm2 Prodh Prom2 Prpf18 Prpf4 Prph2 Prr14l Prr15l Prr27 Prr29 Prrt2 Prrt4 Prss27 Cap1 Prtg Psca Psd Psd2 Psmd1 Psme3 Psmf1 Ptchd4 Ptgr3 Ptgs1
Ptpn11 Ptpn18 Ptpn6 Ptprb Ptprd Ptpre Ptprm Pttg1ip Purb Tns1 PYDC1 Pygb Qki Qrsl1 Qser1 Rab11b Rab11fip4 Rab15 Rab20 Rab31 Rab3a Rab3b Rab3ip Rab6b Rab8a
Rab8b Rabep1 Rabl6 Rag1 Rai1 Ralb Ralbp1 Ralgapb Ralgds Ralgps1 Ralgps2 Ranbp10 Ranbp17 Rap1gds1 Rasd2 Rasgef1a Rasgrf1 Rasgrf2 Rassf6 Raver1 Rbak Rbbp4 Rbbp6 Rbbp9 Rbfox2
Rbm14 Rbm27 Rbm3 Rbm38 Rbm41 Rbms2 Rdx Recql5 Reep3 Reep5 Rem2 Rerg Rexo4 Rfc4 Rflnb Rfx1 Rfx2 Rfx5 Rgl1 Rgs3 Rgs5 Rgs7bp Rhob Rhobtb1 Rhobtb2
Rhou Rhpn1 Rhpn2 Ric1 Ric8b Rimbp2 Rimkla Rims1 Rims3 Rims4 Riok2 Rln1 RLN2 Rmdn3 Rnf121 Rnf128 Rnf145 Rnf166 Rnf169 Rnf180 Rnf2 Rnf39 Rnf5 Rom1 Ror2
Rorb Rpap2 Rps6kb1 Rrbp1 Rrh Rrp15 Rrp1b Rrp36 Rrp7a Rsbn1 Rspo2 Rspo4 Rtkn2 Rtl4 Rtl6 Rundc3a Runx2 Runx3 Rxfp2 Rxra S100a11 S100b S100pbp Sack1c Samd12
Samd4 Samd8 Samhd1 Sapcd2 Sardh Sarm1 Scarf2 Schip1 Scml4 Scn2b Scrn1 Scube2 Sdc3 Sdccag8 Sdhc Sdhd Sdk2 Sec16b Sec24a Sec62 Selenov Sema5b Sema6b Senp1 Septin7
Septin8 Serac1 Serbp1 Serp2 Sestd1 Set Setbp1 Setd7 Sez6 Sf3a1 Sftpb Sfxn1 Sfxn2 Sgcd Sgpl1 Sgsm1 Sh2d4a Sh2d5 Sh3bp2 Sh3bp5 Sh3glb1 Sh3glb2 Sh3pxd2a Sh3pxd2b Sh3rf1
Sh3rf3 Sh3tc2 Sharpin Shisa7 Shisal1 Shmt2 Shtn1 Siah3 Sik1 Sim2 Sin3a Sipa1l3 Sirt2 Six2 Six3 Six4 Six5 Ska3 Slamf8 Slc13a4 Slc13a5 Slc16a2 Slc17a7 Slc18a1 Slc1a4
Slc22a5 Slc23a3 Slc24a2 Slc24a3 Slc25a1 Slc25a10 Slc25a21 Slc25a23 Slc25a25 Slc25a34 Slc25a42 Slc25a43 Slc25a44 Slc26a1 Slc26a2 Slc29a2 Slc29a4 Slc2a10 Slc2a12 Slc2a13 SLC2A14 Slc2a3 Slc30a5 Slc31a1 Slc32a1
Slc35a4 Slc35b4 Slc35d3 SLC35E2B Slc35f5 Slc36a4 Slc38a1 Slc38a12 Slc38a3 Slc44a5 Slc46a3 Slc48a1 Slc4a4 Slc4a8 Slc5a10 Slc6a17 Slc6a6 Slc6a7 Slc6a9 Slc7a14 Slc7a1 Slc7a5 Slc7a8 Slc9a1 Slco2a1
Slco3a1 Smad5 Smagp Smco3 Smg5 SMIM21 Smim5 Smo Smpd4 Smtnl1 Smurf1 Snd1 Sned1 Snrk Snx21 Snx22 Snx24 Snx27 Sobp Socs4 Socs6 Sorbs1 Sorcs1 Sorcs2 Sorl1
Sort1 Sox1 Sox10 Sox12 Sox2 Sox6 Sox9 Sp1 Sp3 Sp4 Sp8 Spag9 Spata19 Spats2l Spen Spire1 Spmip8 Spo11 Spock2 Spock3 Spon1 Sppl2b Sprn Sprr3 Sprr4
Spry3 Sptb Sptbn2 Sptlc2 Srek1 Srek1ip1 Srgap3 Srm Srrm3 Srsf5 SRSF8 Ssbp2 Ssbp3 Ssh1 Ssh2 Sspn Ssx2ip St13 St3gal1 St6gal2 St8sia1 St8sia2 St8sia4 Stac2 Stard8
Stat3 Stau1 Stim1 Stim2 Stk10 Stk32b Stkld1 Stn1 Stra6 Strn Stx17 Stx1b Stx8 Stxbp4 Stxbp5l Sucnr1 Sufu Surf4 Suz12 Sv2b Svil Swap70 Syk Syngap1 Synj1
Synj2 Synpo Synpo2l Sypl2 Syt6 Syt7 Szt2 Tada2b Tapt1 Tbc1d10c Tbc1d2 Tbc1d20 Tbc1d22a Tbc1d22b Tbc1d24 Tbc1d30 Tbc1d8b Tcf19 Tcf21 Tcf3 Tcf7l1 Tchp Tcp1 Tead1 Tead2
Tecpr2 Tent5a Tent5c Terf2 Tet2 Tet3 Tfap2a Tfap2b Tfdp2 Tgfbr2 Tgoln2 Thap1 Thrap3 Thy1 Timm22 Timm50 Timm9 Tlcd4 Tm7sf3 Tmc1 Tmc5 Tmem106b Tmem117 Tmem121b Tmem134
Tmem144 Tmem150c Tmem168 Tmem170 Tmem170b Tmem184a Tmem184b Tmem185a Tmem200b Tmem201 Tmem218 Tmem229a Tmem229b Tmem248 Tmem26 Tmem42 Tmem52b Tmem71 Tmem80 Tmem87b Tmem95 Tmem98 Tmprss13 Tmtc1 Tmx1
Tnf Tnfaip1 Tnfaip2 Tnip2 Tnks Tnni1 Tnpo2 Tnpo3 Tnrc6b Tomm20 Tox2 Tpcn1 Tpmt Traf3 Traf4 Tram1 Trappc10 Trarg1 Trdmt1 Treml4 Trim40 Trim54 Trim55 Trim62 Trmt112
Trmt61a Trmt9b Trp53rkb Trpc5 Trpc6 Trpm3 Trpm8 Trps1 Trrap Trub1 Tsc1 Tspan1 Tspan33 Tspan9 Tspyl4 Ttc39c Ttc7 Ttc7b Ttll5 Ttyh2 Tubb4a Tubb4b Tubb6 Tubgcp4 Tulp4
Tut7 TVP23C-CDRT4 Txlna Txndc17 Tyw5 Ubac2 Ubap1 Ube2d4 Ube2k Ube2l3 Ube2m Ube2o Ube2q1 Ube2ql1 Ubiad1 Ubl4a Ubn2 Ubqlnl Ubr5 Ubr7 Ubtf Ubxn10 Uck2 Ucn2 Uimc1
Unc5b Unc5c Unkl Ush1g Usp13 Usp21 Usp36 Usp45 Usp46 Utp6 Uvrag Vac14 Vamp4 Vamp7 Vangl1 Vars1 Vcp Vcpip1 Vcpkmt Vdr Vegfa Vgll3 Vps26c Vps36 Vps53
Vti1a Vwa3a Wdr20 Wdr45b Wdr64 Wdr82 Wdtc1 Wipf2 Wnk1 Wnk3 Wnt1 Wnt10b Wnt4 Wnt8a Wscd2 Wwc2 Xiap Xkr4 Xkr6 Xpo6 Xpr1 Xrn1 Xylt1 Ylpm1 Ypel2
Ythdc2 Ywhab Ywhae Zbtb14 Zbtb21 Zbtb7a Zbtb8b Zc2hc1c Zc3h11a Zc3h13 Zcchc14 Zcchc2 Zdhhc18 Zdhhc19 Zdhhc22 Zdhhc8 Zdhhc9 Zfat Zfp3 Zfp30 Zfp318 Zfp36l1 Zfp36l2 Zfp385c Zfp445
Zfp507 Zfp512b Zfp523 Zfp609 Zfp618 Zfp629 Zfp664 Zfp706 Zfp710 Zfp740 Zfp784 Zfp787 Zfp804a Zfp91 Zfpm1 Zfr2 Zhx3 Zic2 Zic5 Zkscan1 Zmat3 Zmat4 Zmynd10 ZNF197 ZNF248
ZNF362 ZNF469 ZNF572 ZNF621 ZNF660 ZNF831 ZNF862 Znrf3 Zpld1 Zranb2 Zxdc Zyx
